Organism: Homo sapiens
Source: DSigDB
Evidence: kinase inhibitor profiling, Kinome Scan panel

Targets (103):
- AAK1 (AP2 associated kinase 1): Kd 170.0 nM
- ABL1 (ABL proto-oncogene 1, non-receptor tyrosine kinase): Kd 60.0 nM; Kd 75.0 nM; Kd 110.0 nM; Kd 42.0 nM
- ANKK1 (ankyrin repeat and kinase domain containing 1): Kd 79.0 nM
- AURKB (aurora kinase B): Kd 280.0 nM
- BLK (BLK proto-oncogene, Src family tyrosine kinase): Kd 190.0 nM
- BMP2K (BMP2 inducible kinase): Kd 54.0 nM
- CDK16 (cyclin dependent kinase 16): Kd 430.0 nM
- CDKL2 (cyclin dependent kinase like 2): Kd 180.0 nM
- CSF1R (colony stimulating factor 1 receptor): Kd 60.0 nM
- CSNK2A2 (casein kinase 2 alpha 2): Kd 200.0 nM
- EGFR (epidermal growth factor receptor): Kd 940.0 nM
- EIF2AK4 (eukaryotic translation initiation factor 2 alpha kinase 4): Kd 250.0 nM
- EPHB6 (EPH receptor B6): Kd 220.0 nM
- FGFR1 (fibroblast growth factor receptor 1): Kd 150.0 nM
- FGFR2 (fibroblast growth factor receptor 2): Kd 410.0 nM
- FGFR3 (fibroblast growth factor receptor 3): Kd 230.0 nM; Kd 370.0 nM
- FGR (FGR proto-oncogene, Src family tyrosine kinase): Kd 190.0 nM
- FLT1 (fms related receptor tyrosine kinase 1): Kd 69.0 nM
- FLT3 (fms related receptor tyrosine kinase 3): Kd 1.1 nM; Kd 3.6 nM; Kd 7.5 nM; Kd 4.8 nM
- FLT4 (fms related receptor tyrosine kinase 4): Kd 580.0 nM
- FYN (FYN proto-oncogene, Src family tyrosine kinase): Kd 440.0 nM
- GAK (cyclin G associated kinase): Kd 490.0 nM
- GRK4 (G protein-coupled receptor kinase 4): Kd 97.0 nM
- GSK3B (glycogen synthase kinase 3 beta): Kd 350.0 nM
- HIPK2 (homeodomain interacting protein kinase 2): Kd 500.0 nM
- HUNK (hormonally up-regulated Neu-associated kinase): Kd 410.0 nM
- IKBKE (inhibitor of nuclear factor kappa B kinase subunit epsilon): Kd 480.0 nM
- IRAK1 (interleukin 1 receptor associated kinase 1): Kd 170.0 nM
- IRAK4 (interleukin 1 receptor associated kinase 4): Kd 130.0 nM
- ITK (IL2 inducible T cell kinase): Kd 530.0 nM
- JAK1 (Janus kinase 1): Kd 380.0 nM
- JAK2 (Janus kinase 2): Kd 130.0 nM
- JAK3 (Janus kinase 3): Kd 410.0 nM
- KDR (kinase insert domain receptor): Kd 68.0 nM
- KIT (KIT proto-oncogene, receptor tyrosine kinase): Kd 7.5 nM; Kd 26.0 nM; Kd 3.1 nM; Kd 1.6 nM
- LATS2 (large tumor suppressor kinase 2): Kd 530.0 nM
- LCK (LCK proto-oncogene, Src family tyrosine kinase): Kd 250.0 nM
- LRRK2 (leucine rich repeat kinase 2): Kd 880.0 nM
- LYN (LYN proto-oncogene, Src family tyrosine kinase): Kd 750.0 nM
- MAP2K1 (mitogen-activated protein kinase kinase 1): Kd 520.0 nM
- MAP2K2 (mitogen-activated protein kinase kinase 2): Kd 350.0 nM
- MAP2K5 (mitogen-activated protein kinase kinase 5): Kd 32.0 nM
- MAP3K13 (mitogen-activated protein kinase kinase kinase 13): Kd 170.0 nM
- MAP3K19 (mitogen-activated protein kinase kinase kinase 19): Kd 12.0 nM
- MAP3K2 (mitogen-activated protein kinase kinase kinase 2): Kd 71.0 nM
- MAP3K7 (mitogen-activated protein kinase kinase kinase 7): Kd 630.0 nM
- MAP4K1 (mitogen-activated protein kinase kinase kinase kinase 1): Kd 44.0 nM
- MAP4K3 (mitogen-activated protein kinase kinase kinase kinase 3): Kd 560.0 nM
- MAP4K4 (mitogen-activated protein kinase kinase kinase kinase 4): Kd 160.0 nM
- MAP4K5 (mitogen-activated protein kinase kinase kinase kinase 5): Kd 620.0 nM
- MAST1 (microtubule associated serine/threonine kinase 1): Kd 40.0 nM
- MINK1 (misshapen like kinase 1): Kd 9.1 nM
- MUSK (muscle associated receptor tyrosine kinase): Kd 830.0 nM
- MYLK (myosin light chain kinase): Kd 2.0 nM
- MYLK2 (myosin light chain kinase 2): Kd 92.0 nM
- MYLK4 (myosin light chain kinase family member 4): Kd 80.0 nM
- NIM1K (NIM1 serine/threonine protein kinase): Kd 850.0 nM
- NTRK1 (neurotrophic receptor tyrosine kinase 1): Kd 100.0 nM
- NTRK2 (neurotrophic receptor tyrosine kinase 2): Kd 720.0 nM
- NTRK3 (neurotrophic receptor tyrosine kinase 3): Kd 190.0 nM
- NUAK1 (NUAK family kinase 1): Kd 240.0 nM
- NUAK2 (NUAK family kinase 2): Kd 130.0 nM
- PAK3 (p21 (RAC1) activated kinase 3): Kd 770.0 nM
- PDGFRA (platelet derived growth factor receptor alpha): Kd 54.0 nM
- PDGFRB (platelet derived growth factor receptor beta): Kd 3.8 nM
- PHKG1 (phosphorylase kinase catalytic subunit gamma 1): Kd 640.0 nM
- PIP4K2B (phosphatidylinositol-5-phosphate 4-kinase type 2 beta): Kd 260.0 nM
- PKN1 (protein kinase N1): Kd 180.0 nM
- PLK2 (polo like kinase 2): Kd 570.0 nM
- PRKAA1 (protein kinase AMP-activated catalytic subunit alpha 1): Kd 520.0 nM
- PRKAA2 (protein kinase AMP-activated catalytic subunit alpha 2): Kd 820.0 nM
- PRP4K (pre-mRNA processing factor kinase PRP4K): Kd 560.0 nM
- RET (ret proto-oncogene): Kd 26.0 nM; Kd 27.0 nM; Kd 71.0 nM; Kd 47.0 nM
- RIOK1 (RIO kinase 1): Kd 420.0 nM
- RIOK2 (RIO kinase 2): Kd 260.0 nM
- RIOK3 (RIO kinase 3): Kd 690.0 nM
- RIPK1 (receptor interacting serine/threonine kinase 1): Kd 320.0 nM
- ROCK1 (Rho associated coiled-coil containing protein kinase 1): Kd 760.0 nM
- RPS6KA1 (ribosomal protein S6 kinase A1): Kd 450.0 nM
- RPS6KA2 (ribosomal protein S6 kinase A2): Kd 310.0 nM
- RPS6KA4 (ribosomal protein S6 kinase A4): Kd 590.0 nM
- RPS6KA5 (ribosomal protein S6 kinase A5): Kd 680.0 nM
- RPS6KB1 (ribosomal protein S6 kinase B1): Kd 570.0 nM
- SGK3 (serum/glucocorticoid regulated kinase family member 3): Kd 960.0 nM
- SLK (STE20 like kinase): Kd 300.0 nM
- SRPK1 (SRSF protein kinase 1): Kd 420.0 nM
- SRPK2 (SRSF protein kinase 2): Kd 290.0 nM
- SRPK3 (SRSF protein kinase 3): Kd 250.0 nM
- STK10 (serine/threonine kinase 10): Kd 550.0 nM
- STK17A (serine/threonine kinase 17a): Kd 830.0 nM
- STK24 (serine/threonine kinase 24): Kd 430.0 nM
- STK26 (serine/threonine kinase 26): Kd 540.0 nM
- STK3 (serine/threonine kinase 3): Kd 480.0 nM
- STK38 (serine/threonine kinase 38): Kd 660.0 nM
- STK39 (serine/threonine kinase 39): Kd 530.0 nM
- STK4 (serine/threonine kinase 4): Kd 200.0 nM
- TBK1 (TANK binding kinase 1): Kd 130.0 nM
- TNIK (TRAF2 and NCK interacting kinase): Kd 24.0 nM
- TYK2 (tyrosine kinase 2): Kd 150.0 nM
- ULK1 (unc-51 like autophagy activating kinase 1): Kd 55.0 nM
- ULK2 (unc-51 like autophagy activating kinase 2): Kd 54.0 nM
- ULK3 (unc-51 like kinase 3): Kd 170.0 nM
- YES1 (YES proto-oncogene 1, Src family tyrosine kinase): Kd 580.0 nM

Compound: CHIR-258/TKI-258
